Set: GOCC_THROMBOSPONDIN_COMPLEX
Species: Homo sapiens
Database: MSigDB 2026.2.Hs, GO cellular component
Description: thrombospondin complex
Exact source: GO:1990341

Members (5):
COMP, THBS1, THBS2, THBS3, THBS4
